Organism: Homo sapiens
Source: Enrichr library lncHUB lncRNA Co-Expression
Set type: genes whose expression correlates most with the named gene across public RNA-seq samples
Resource: https://amp.pharm.mssm.edu/lnchub/

Genes (100):
SLC17A5, SHROOM4, LONRF2, TENM1, SH3BGRL2, INHBB, ENTPD1, APLP2, SERGEF, SNX25, CLIP4, SPRING1, NOD1, LPAR5, CITED1, TMCC3, ZBTB4, VSTM4, PDE5A, DRC11, TSC22D1, GABRB2, SFTA3, SNX1, SHE,
ZCCHC12, MGAT4C, LMO3, TCERG1L, TSHR, AK1, SLC27A6, RTL4, FZD1, IGSF1, ECE1, MIEF2, TRPC5, ZBED2, CST6, PROS1, ZNF319, NAB2, HIRA, CTNNAL1, ATP13A4, TMEM243, LMBRD1, DCSTAMP, MAPKAPK3,
ST3GAL5, FRMD3, CRYGN, KCNJ15, BMAL1, ARMCX2, CPVL, MUC15, LCN12, FSCN2, CTSB, AFAP1L2, COL8A1, NELL2, S100A5, TG, ITGA9, PTCHD4, DOCK3, DHRS3, DAPK2, ANKS6, KIAA1217, DOCK9, RXRG,
RNF146, SNX5, ECRG4, ZSWIM5, PTPRM, DTX4, CCDC148, ARMCX3, KCNJ16, ZDHHC2, PLPP3, PPP1R21, RAB27A, KCNJ2, LRRK2, EPHA4, NKX2-1, OR4D6, LINC02881, LCA5, TRAK2, RAPGEF3, WDR86, DUSP6, NPC2

Gene set: KCNJ2-AS1
